Organism: Rattus norvegicus
Source: miEAA, miRBase Seed family mature

microRNAs (1):
rno-miR-219a-1-3p

microRNA set: GAGUUGC
